# increased cellular pigment accumulation during cellular response to caffeine

Organism: Schizosaccharomyces pombe
Source: PomBase single-locus phenotype annotations

A cellular process phenotype observed in the vegetative growth phase of the life cycle in which the occurrence of cellular pigment accumulation is increased during a cellular response to caffeine.

Genes whose perturbation gives this phenotype (1):
- oga1 (protein stm1): oga1delta (deletion, cell growth assay) PMID:23640107

Identifier: FYPO:0002140
Synonyms: abnormal cellular pigment accumulation during cellular response to caffeine; increased cellular pigment accumulation during cellular response to caffeine during vegetative growth
Parent terms: is a increased cellular pigment accumulation
